# Ppard (peroxisome proliferator activator receptor delta)

Organism: Mus musculus
Source: TransmiR v3, ChIP-seq

Level 1: binding at a predicted promoter (1):
mmu-mir-101c

Level 2: binding at a promoter supported by high-throughput data (1):
mmu-mir-7051
